Relations of Homo sapiens LRRC19 in MSigDB transcription factor motif sets, through Pathway Commons

LRRC19 has its expression controlled by FOXM1; HNF1A; HNF4A; STAT6.